TG(18:4(6Z,9Z,12Z,15Z)/20:2n6/20:4(8Z,11Z,14Z,17Z))
Homo sapiens, Harmonizome dataset HMDB Metabolites of Enzymes

Link: http://www.hmdb.ca/metabolites/HMDB55460
Set type: metabolite
Association: protein-metabolite associations by manual literature curation
Measurement: association by literature curation

Genes (34):
DGAT1, LPL, MOGAT1, PLB1, SLC27A1, CD36, MOGAT2, APOB, P4HB, PNLIPRP2, MGLL, CPT1A, CEL, DGAT2, CPT1B, CPT2, PNPLA4, LIPF, APOA1, LIPA, APOE, APOC3, PNLIP, PNLIPRP1, APOA4,
APOA5, MOGAT3, LIPG, CES1, LIPE, CETP, MTTP, PNPLA3, LIPC
